Demodicidosis
Homo sapiens, Enrichr library Rare Diseases AutoRIF ARCHS4 Predictions

Set type: genes associated with a disease
Resource: https://amp.pharm.mssm.edu/geneshot/

Genes (200):
ARAP1, UGT1A3, CYP8B1, ORM1, F13B, CYP2C8, FMNL1, TMEM127, ORM2, RP11-488L18.4, OTC, CFHR4, BHMT2, AGXT, HTT, DOCK8, MCL1, HPD, DDX17, SLC22A7, FMO3, LRG1, GIMAP8, TRAPPC10, F9,
GNMT, C1S, MBL2, APCS, CFHR5, CYTH1, NOTCH2, ARG1, CYP4F3, TRIM25, LYN, SERPINA4, NBEAL2, MX1, APOA5, MARF1, LCP1, GBP7, AKAP13, AOX1, C3P1, CYP2D6, PLG, CFH, WIPF1,
PCK1, CYP2A6, SLC22A1, HSD17B6, PICALM, SP1, CPB2, FGB, CFHR2, ABCG8, VASP, ADD1, ACSM2B, CTSS, RP4-608O15.3, C1RL, FTCD, OAS3, ELF4, ISY1-RAB43, C9, MTND4P20, ADH1C, PAH, SLC2A2,
SLC10A1, CYP4A22, CYP2C9, C8B, SLCO1B1, TGOLN2, GRK2, MYH9, DOCK11, EPHX1, TAT, PARP10, TRIP12, ARHGAP30, FCN2, DPYS, GLYCTK, HPX, TEP1, MINK1, CMTR1, ANGPTL3, STAT5B, EHBP1L1, RXRA,
PPP1R9B, STAT2, APOF, FCN3, TBC1D2B, STAT6, PLGLB2, C4BPA, GLYAT, ADH6, RAPGEF1, ACSL1, APOL6, FETUB, SERPINC1, DTX3L, CES1, SEC16B, KNG1, NCKAP1L, HP, SAMD9, RP5-966M1.6, ACOT12, TRANK1,
HAO2, ALDH4A1, MYO9B, TMT1A, ERAP1, KDM2A, ZNF592, H6PD, ABCB11, AKR1C4, ATP11B, CFHR3, AADAC, C8A, VTN, GYS2, SUN2, DIAPH1, SERPING1, ADH1B, CYP4A11, AGXT2, ARHGEF2, PTK2B, SLC25A47,
HRG, FURIN, PON1, AFM, HAO1, TDO2, ADAR, PCNX1, KLF13, RNF169, BAAT, ACTR2, PARP14, STIM1, ADH1A, INHBC, MGAT1, UGT2B7, LPA, C6, CD302, GNAI2, IL13RA1, RP11-35N6.6, NLRC5,
STAT3, UROC1, MBNL1, MAT1A, MASP2, F11, UGT2B4, OAS2, RNF213, ANG, UGT1A4, DOCK2, DENND5A, HPR, SAA4, ITIH4, TMBIM1, KHNYN, ITIH1, ACSM5, ADH4, AKNA, IGF2R, TLN1, FGA
